# transmembrane receptor protein tyrosine kinase activator activity

Organism: Rattus norvegicus
Source: Gene Ontology annotations
Aspect: molecular function
Evidence codes: IBA biological aspect of ancestor; IEA electronic annotation; ISO sequence orthology

Binds to and increases the activity of a transmembrane receptor protein tyrosine kinase.

Genes annotated directly (1):
- Agrn (agrin): enables, IBA

Genes annotated directly: enables, IEA; ISO (5):
- Angpt4 (angiopoietin 4)
- Areg (amphiregulin)
- Btc (betacellulin)
- Ereg (epiregulin)
- Hbegf (heparin-binding EGF-like growth factor)

Genes annotated directly: enables, ISO (6):
Vegfa Grem1 Ngf Egf Nrg1 Dgkq

Identifier: GO:0030297
Parent terms: is a protein tyrosine kinase activator activity; is a signaling receptor activator activity
